CBX1
Homo sapiens, miEAA, NPInter mature

microRNAs (15):
- hsa-miR-425-3p
- hsa-miR-297
- hsa-miR-762
- hsa-miR-576-3p
- hsa-miR-891b
- hsa-miR-185-3p
- hsa-miR-877-3p
- hsa-miR-519e-3p
- hsa-miR-542-3p
- hsa-miR-515-3p
- hsa-miR-367-3p
- hsa-miR-342-3p
- hsa-miR-510-5p
- hsa-miR-422a
- hsa-miR-218-1-3p
